Set: TP53 23651856 ChIP-Seq MEFs Mouse
Species: Mus musculus
Database: Enrichr library ChEA 2022
Study: PMID:23651856
Set type: target genes near binding peaks of a transcription factor in ChIP experiments
Resource: https://maayanlab.cloud/chea3/

Genes (2540):
Aaas, Aatk, Abcc6, Abhd1, Abhd12, Abhd14a, Abhd14b, Abhd5, Abhd6, Abhd8, Abl1, Ablim1, Abtb1, Acad11, Acan, Acap2, Acbd4, Ace2, Acer3, Acot7, Acox1, Acox3, Acp2, Acsbg2, Acsf3,
Actn1, Actn4, Acvr1, Acy1, Adam19, Adam22, Adam8, Adamts13, Adamts14, Adamts16, Adamts2, Adamtsl1, Adamtsl4, Adat2, Adck1, Adcy10, Adcy2, Adcy4, Adcy5, Adcy6, Adcyap1r1, Add3, Adk, Ado, Adora2b,
Adprh, Adra1d, Adrb2, Adrb3, Adrm1, Aebp2, Aen, Afap1l1, Afap1l2, Aff1, Aff3, Afmid, Aga, Agap1, Agpat5, Ahdc1, Ahnak, Aif1l, Ak1, Ak5, Akap13, Akirin1, Akt1, Alad, Aldh1a3,
Aldh1l1, Aldh2, Aldh3a2, Aldh3b1, Aldh8a1, Alg14, Alg3, Alg8, Alk, Alkbh1, Alox12, Alpk2, Amn1, Amotl1, Ampd2, Anapc11, Anapc4, Ang, Angptl2, Ank1, Ank3, Ankfy1, Ankk1, Ankmy1, Ankrd10,
Ankrd11, Ankrd2, Ankrd22, Ankrd44, Ankrd53, Ankrd6, Anks1b, Ano1, Ano10, Ano2, Ano3, Ano4, Ano6, Ano8, Antxr1, Antxr2, Antxrl, Anxa1, Anxa5, Anxa6, Anxa8, Ap2a1, Ap2b1, Ap3d1, Ap3s2,
Ap4m1, Ap4s1, Apaf1, Apbb2, Apobec1, Apod, App, Aqp2, Aqp5, Arap1, Arap2, Arb2a, Arcn1, Arfgap3, Arhgap11a, Arhgap15, Arhgap19, Arhgap10, Arhgap22, Arhgap23, Arhgap24, Arhgap26, Arhgap28, Arhgap8, Arhgdib,
Arhgef10l, Arhgef12, Arhgef15, Arhgef17, Arhgef19, Arhgef3, Arid1a, Arid1b, Arid3a, Arid4b, Arid5b, Arih1, Arl13b, Arl15, Arl16, Arl5b, Arl6ip4, Arl8a, Armc1, Armc8, Armc9, Arnt2, Arrdc4, Arrdc5, Arsj,
Art3, Dok1, Arvcf, Asap1, Asap3, Asb16, Asb7, Ascc1, Aspa, Asph, Aspscr1, Astn2, Atf1, Atg2b, Atg4a, Atg4c, Atg7, Atp2b2, Atp6v0a4, Atp6v1a, Atp6v1d, Atp6v1e1, Atp8a2, Atp8b4, Atp9a,
Atpaf1, Atrnl1, Atxn1, Atxn10, Atxn2, Atxn2l, Atxn7l1, Atxn7l3, Aup1, Aurka, Auts2, Avil, Avpi1, Axl, B3galnt2, B3galt4, B3galt5, B4galnt1, B4galt1, Bach2, Bag3, Bahcc1, Bahd1, Baiap2, Banf2,
Banp, Bax, Bbc3, Bbs9, Bcan, Bcap31, Bcar1, Bckdk, Bcl11a, Bcl11b, Bcl2l1, Bcl2l11, Bcl2l12, Bcl3, Bcl7a, Bcr, Bdkrb1, Bdnf, Begain, Best2, Bet1l, Bfsp2, Bhlhe41, Birc3, Birc5,
Bivm, Blcap, Bloc1s2, Bmi1, Bmp2k, Bmp5, Bmp6, Bmp7, Bmper, Bmpr2, Bms1, Bnc2, Bod1, Bop1, Bptf, Brd2, Brip1, Brms1, Bst1, Bst2, Btaf1, Btbd7, Btbd9, Btg1, Btg2,
Btrc, C1ql3, C2cd2, C2cd3, Cab39, Cabp7, Cachd1, Cacna1a, Cacna1c, Cacna1d, Cacna1g, Cacna2d3, Cacnb3, Cacng6, Cacybp, Cad, Cadm2, Cadm3, Cadm4, Cald1, Calhm1, Calhm2, Calm1, Caln1, Caly,
Camk1d, Camk2b, Camk2d, Camk2n2, Camk4, Camkk1, Camta1, Cant1, Canx, Capn2, Capn5, Capzb, Card6, Carhsp1, Caskin2, Casp14, Casq2, Cass4, Casz1, Cbfb, Cbl, Cbr4, Ccar1, Ccbe1, Ccdc107,
Ccdc12, Ccdc122, Ccdc13, Ccdc137, Ccdc63, Ccdc68, Ccdc74a, Ccdc78, Ccdc8, Ccdc85b, Ccdc85c, Ccdc86, Ccdc88a, Ccdc97, Ccin, Ccnc, Ccnf, Ccng1, Ccnjl, Cd109, Cd151, Cd248, Cd44, Cd47, Cd80,
Cd81, Cdc14a, Cdc16, Cdc20, Cdc23, Cdc25a, Cdc34, Cdc42bpg, Cdc42se2, Cdc6, Cdca4, Cdcp1, Cdh11, Cdh13, Cdh20, Cdh26, Cdh3, Cdh4, Cdk2ap1, Cdk5rap1, Cdk9, Cdkal1, Cdkl1, Cdkn1a, Cdkn2b,
Cdyl, Cebpa, Cebpb, Cel, Celsr2, Cenpt, Cep164, Cep290, Cfl1, Cflar, Cgref1, Chaf1a, Chchd4, Chchd5, Chchd6, Chd2, Chd6, Chd9, Chit1, Chmp6, Chordc1, Chrm3, Chrne, Chst11, Chst14,
Chst15, Chst8, Cic, Cideb, Cilp, Cimap1a, Cimip2a, Cirbp, Cisd3, Cish, Ckap2, Clcn2, Clcnka, Clcnkb, Cldn4, Cldn6, Clic1, Clip2, Clk3, Clmn, Clnk, Clpb, Clrn3, Clstn1, Cltc,
Cmtm5, Cmtm6, Cmtm7, Cnbp, Cndp2, Cnga3, Cnih3, Cnnm2, Cnot10, Ccr4, Cnot8, Cntn4, Cntnap2, Cobl, Col11a2, Col12a1, Col18a1, Col1a1, Col23a1, Col24a1, Col27a1, Col2a1, Col4a5, Col4a6, Col5a1,
Col5a2, Col8a1, Col8a2, Col9a3, Colec12, Colq, Commd2, Commd3, Commd9, Cops6, Cops7b, Coq2, Corin, Coro1c, Coro2b, Coro7, Cox6a1, Cox6b2, Cpeb1, Cpeb2, Cpeb3, Cpne2, Cpne5, Cpped1, Cpsf1,
Cpsf4, Cpt1c, Cpz, Crb1, Creb3l2, Creb5, Creld1, Crhr2, Crim1, Crip2, Crispld2, Crlf2, Crocc, Crtc1, Cryab, Cryga, Cryzl1, Csdc2, Csf1, Csgalnact1, Csmd1, Csmd3, Csnk1e, Csnk1g1, Cspp1,
Csrp1, Csta1, Cstf1, Cstf2t, Ctbp2, Ctdp1, Ctnna1, Ctnna2, Ctnna3, Ctnnal1, Ctnnbip1, Ctnnbl1, Ctnnd2, Ctsd, Ctsw, Ctxn1, Cubn, Cuedc1, Cul4a, Cul7, Cux1, Cxcl10, Cxcl11, Cxcl17, Cyp26b1,
Cyp2u1, Dab2ip, Dact3, Dagla, Dapk1, Dbh, Dbn1, Dbnl, Dbp, Dcaf4, Dcaf7, Dcbld1, Dchs1, Dclk1, Dclk2, Dcp1a, Dctn1, Dcun1d3, Dcxr, Ddah2, Ddb2, Ddc, Ddi2, Ddit4, Ddit4l,
Ddr2, Ddx18, Ddx46, Ddx54, Ddx56, Def6, Dennd2c, Depdc7, Derl2, Dffb, Dgcr8, Dgka, Dgkd, Dgkh, Dgki, Dhdh, Dhrs3, Dhrs7b, Dhx15, Dhx16, Dhx33, Dhx35, Dhx37, Dip2b, Dis3l2,
Disc1, Dlec1, Dleu7, Dlg2, Dlg5, Dlgap2, Dlgap4, Dlx1, Dlx2, Dmpk, Dmrtb1, Dmrtc2, Dmwd, Dnaja3, Dnajb12, Dnajb2, Dnajb4, Dnajb5, Dnajc15, Dnajc18, Dnajc9, Dnm3, Dnmt3a, Dock1, Dock10,
Dock6, Dock9, Dpagt1, Dpep3, Dph1, Dpp9, Dpy19l4, Dpy30, Dpysl5, Dqx1, Dr1, Drap1, Drc10, Drc12, Drg2, Dscaml1, Dse, Dsp, Dst, Dstn, DUSP13, Dusp15, Dusp28, Dut, Dvl3,
Dym, Dync1i1, Dync1li1, Dyrk1a, Dyrk3, Dysf, Dytn, Dzip1, Eaf1, Ebf1, Ecd, Ece1, Ece2, Ect2, Eda2r, Edc3, Eed, Eef1g, Eeig1, Efemp2, Efna1, Efna3, Efna4, Efs, Egfr,
Egr2, Ehd1, Ehd2, Ehd4, Ei24, Eif2b5, Eif3l, Eif4ebp1, Eif4g1, Eif4g3, Eif5, Eif5b, Elavl4, Elf1, Elf4, Elfn1, Ell, Elmo1, Elmo2, Elovl1, Elovl5, Elp2, Emd, Emp3, Emx2,
En1, Enc1, Eng, Enho, Entpd6, Eny2, Epas1, Epb41l1, Epb41l3, Epha2, Epha3, Epha4, Ephb2, Ephx1, Ephx4, Epn2, Eps15l1, Eps8l2, Erbb3, Erbb4, Erc2, Ercc1, Ercc4, Ercc5, Ercc8,
Erg, Ergic1, Erich1, Erp27, Erp29, Espl1, Espn, Esrp1, Esrra, Esrrb, Ethe1, Ets1, Etv4, Evc2, Exoc4, Exosc6, Exosc7, Ext1, Eya3, Eya4, Ezr, F11r, Fabp5, Fabp6, Fadd,
Faf1, Fahd1, Fam107a, Fam110a, Fam114a1, Fam120a, Fam124b, Fam131a, Fam13b, Fam13c, Fam162a, Fam168a, Fam170b, Fam174b, Fam180a, Fam181b, Fam185a, Fam20c, Fam3c, Fam43a, Fam53b, Fam78a, Fam78b, Farp1, Farp2,
Fars2, Fas, Fat1, Fat2, Fbf1, Fbl, Fbln2, Fbln5, Fbxl13, Fbxl3, Fbxo2, Fbxo28, Fbxo34, Fbxo42, Fbxo46, Fbxw11, Fbxw4, Fbxw7, Fbxw9, Fes, Fgd2, Fgf12, Fgf14, Fgf18, Fgfbp1,
Fgfbp3, Fggy, Fhad1, Fhit, Fhl2, Fhl3, Fibp, Figla, Fkbp10, Fkbp6, Fkbp8, Fkbp9, Flna, Flnb, Flot1, Fndc3a, Fndc3b, Fndc8, Fntb, Fos, Fosl1, Foxc1, Foxj1, Foxj3, Foxk1,
Foxl1, Foxn2, Foxn3, Foxn4, Foxo3, Foxp1, Foxp2, Fpgs, Frem2, Frmd4a, Frmd5, Frmd8, Frmpd4, Fryl, Fscn2, Fst, Fto, Fut4, Fuz, Fyn, Fzd1, Gabbr2, Gabpb1, Gabpb2, Gadd45a,
Gal3st1, Galnt10, Galnt2, Galnt6, Galnt7, Galnt9, Galr2, Gamt, Gan, Gap43, Gapvd1, Gas2, Gas6, Gatc, Gbgt1, Gbp3, Gcc2, Gcnt2, Gde1, Gdf15, Gdf3, Gdnf, Gdpd5, Gemin5, Gfer,
Gfm1, Gfpt1, Gfpt2, Gfra1, Ggcx, Ggps1, Ggta1, Ghr, Gipc2, Gipc3, Gipr, Gja1, Gjc2, Gkap1, Gli2, Gli3, Glipr1, Glipr2, Glis1, Glis3, Glrx2, Glrx3, Gls2, Gmds, Gna11,
Gna13, Gna14, Gna15, Gnaq, Gnat2, Gnb4, Gne, Gng12, Gng7, Golga4, Golga5, Golim4, Gorab, Gorasp2, Gosr2, Gpatch8, Gpc4, Gpc5, Gpc6, Gpn3, Gpr107, Gpr132, Gpr146, Gpr155, Gpr176,
Gpr20, Gpsm1, Gramd1b, Gramd4, Grap2, Greb1, Grhl2, Grhl3, Gria1, Gria3, Grik3, Grik4, Grip1, Grip2, Grpel1, Gsdmd, Gse1, Gsg1, Gstz1, Gtf2i, Gtf3c1, Gtf3c3, Gtse1, Gsr, Gypa,
Gys1, Gzmm, Hace1, Hagh, Haghl, Hapln3, Has1, Haus2, Hcfc1r1, Hcfc2, Hcn4, Hdac1, Hdac4, Hecw2, Helb, Hemk1, Hepacam, Hes1, Hes2, Hgfac, Hgs, Hibadh, Hic1, Hif3a, Hint1,
Hivep1, Hivep2, Hivep3, Hk1, Hmbs, Hmg20a, Hmg20b, Hmgcll1, Hmmr, Hnf4g, Hnrnpl, Hnrnpul1, Hoxa1, Hoxc5, Hoxc6, Hpcal1, Hprt1, Hps5, Hpse, Hr, Hrh1, Hs1bp3, Hs2st1, Hs3st1, Hs3st3b1,
Hs3st6, Hs6st2, Hsd11b1, Hsp90ab1, Hspa1a, Hspa1b, Hspa1l, Hspa4, Hspa4l, Hspb2, Hspb8, Hspg2, Htr7, Htra2, Hus1, Hyal1, Hyal2, Hyal3, Hydin, Icam1, Ido1, Ido2, Ier3, Ier5, Iffo2,
Ifi35, Ifit2, Ifit3, Ift54, Ift80, Igdcc4, Ighmbp2, Il13ra2, Il17rd, Il20rb, Il21r, Il25, Il27ra, Il7, Ilk, Ilkap, Impa2, Impdh1, Inpp4a, Inpp4b, Inpp5b, Inpp5f, Inpp5j, Insrr, Ints1,
Ints3, Ipo9, Iqcg, Iqch, Iqgap2, Iqsec1, Irak1bp1, Irak3, Irf2bp2, Isy1, Isyna1, Itga11, Itga2b, Itga5, Itga9, Itgb1, Itgb4, Itgb5, Itgb6, Itpka, Itpkc, Itpripl1, Itsn1, Itsn2, Jag1,
Jag2, Jkamp, Jmjd1c, Jmjd4, Jmjd6, Jmjd7, Jph2, Junb, Jup, Kalrn, Kank1, Kank2, Kat2b, Kcmf1, Kcnab1, Kcnc1, Kcnd2, Kcnh1, Elk3, Kcnip1, Kcnj4, Kcnj5, Kcnk4, Kcnma1, Kcnn3,
Kcnn4, Kcnq1, Kcnq5, Kcnv2, Kctd1, Kctd10, Kctd11, Kctd8, Kdm2b, Kdm6b, Kif13a, Kif13b, Kif15, Kif16b, Kif18b, Mpp1, Kif21b, Kif22, Kif27, Kif5c, Kif6, Kifc1, Sco1, Klc1, Klc4,
Klf12, Klf6, Klf7, Klhdc1, Klhdc3, Klhdc7a, Klhl12, Klhl20, Klhl21, Klhl26, Klhl29, Klhl38, Klhl8, Klrg2, Kpnb1, Krr1, Krt5, Krt7, Krt72, Krt74, Krt82, Krt84, Krt85, Ksr2, Ky,
Lactb, Lama2, Lama5, Lamc2, Lamc3, Lancl1, Laptm4a, Laptm5, Lasp1, Lats1, Lclat1, Ldb1, Ldb3, Ldlrap1, Lemd1, Lenep, Leo1, Lepr, Lgals3bp, Lgr6, Lhcgr, Lhfpl3, Lhfpl4, Lhx2, Lif,
Lima1, Lin28b, Lipm, Llgl2, Llph, Lmna, Lmnb1, Lmo1, Lmod1, Lmtk2, Lnpep, Lox, Loxl3, Loxl4, Lpar6, Lpin1, Lpp, Lrch1, Lrch3, Lrfn3, Lrig2, Lrig3, Lrp1, Lrp5, Lrp6,
Lrpprc, Lrrc1, Lrrc17, Lrrc18, Lrrc20, Lrrc28, Lrrc30, Lrrc45, Lrrc46, Lrrc56, Lrrc57, Lrrc59, Lrrc7, Lrrc8a, Lrrc8c, Lrrfip1, Lrrn2, Lrrtm3, Lrsam1, Lrtm1, Lsg1, Ltb4r2, Ltbp1, Ltbp2, Ltk,
Lypd6, Lyrm4, Lyrm7, Lzic, Lztfl1, Macrod1, Macrod2, Mad1l1, Mafk, Mageb18, Magi1, Maml1, Maml3, Mamld1, Man1c1, Man2a2, Man2b2, Man2c1, Manbal, Map2k1, Map2k3, Map3k6, Map3k7, Map4k3, Map4k4,
Map4k5, Mapk6, Mapk7, Mapk9, Mapkap1, Mapkapk3, Mapkapk5, Mapkbp1, Mapre3, Marcksl1, Mark3, Mark4, Mars2, Mast4, Mastl, Mat2a, Matn3, Maz, Mbd2, Mbnl1, Mbnl2, Mbtd1, Mcee, Mcl1, Mcm3ap,
Mcm7, Mctp2, Mdm2, Mdm4, Me3, Mea1, Meaf6, Mecom, Med10, Med12l, Med15, Med17, Med18, Med25, Med4, Megf10, Megf11, Megf9, Mertk, Mesp2, Met, Metrn, Mettl6, Mfap4, Mfge8,
Mfn1, Mgat5, Mgll, Mgmt, Mgst2, Mical2, Micall2, Mid1, Midn, Mier2, Mif, Mink1, Mixl1, Mkln1, Mlec, Mlf2, Mlh1, Mllt11, Mllt3, Mmp14, Mmp2, Mmp28, Mmrn2, Mnat1, Morn1,
Mpdz, Mphosph10, Mphosph9, Mpl, Mpp2, Mpp7, Mppe1, Mpped1, Mprip, Mpzl1, Mreg, Mri1, Mrpl1, Mrpl12, Mrpl14, Mrpl21, Mrpl33, Mrpl34, Mrpl39, Mrpl4, Mrpl44, Mrpl45, Mrpl52, Mrps14, Mrps16,
Mrps2, Mrps31, Mrps28, Mrps35, Ms4a2, Msh2, Msh5, Msh6, Msi2, Msn, Msra, Msrb3, Mta1, Mta2, Mta3, Mtg1, Mthfd1, Mtmr10, Mtus1, Muc5ac, Mus81, Mvp, Mxd1, Mxd4, Mxra7, Mybl1,
Mybpc3, Mybphl, Myg1, Myh7, Myh7b, Myh9, Myo10, Myo16, Myo1d, Myo1g, Myo1h, Myo5a, Myo5b, Myo7a, Myo9b, Myog, Myom3, Myt1l, Myzap, N4bp1, N4bp2l1, Naaladl1, Nans, Napa, Nars2,
Nat14, Nav2, Nbea, Nbeal2, Ncam1, Ncaph, Ncbp2, Nceh1, Ncf2, Nck2, Nckap5, Nckap5l, Ncln, Ncoa1, Ncoa5, Ncor2, Nde1, Ndel1, Drg1, Ndst1, Ndst3, Ndufa11, Ndufab1, Ndufaf2, Ndufb6,
Ndufc2, Ndufs7, Ndufs8, Nedd4l, Nedd9, Nek6, Nek8, Nek9, Nell1, Nell2, Neo1, Nes, Neu3, Neurod1, Nf1, Nf2, Nfat5, Nfatc3, Nfe2l2, Nfia, Nfic, Nfix, Ngf, Ngfr, Nhej1,
Nhs, Nif3l1, Nin, Ninj1, Ninj2, Ninl, Nipal4, Nisch, Nkain1, Nkain3, Nkd1, Nktr, Nkx3-1, Nle1, Nlk, Nln, Nlrc3, Nlrc5, Nmd3, Nme1, Nme2, Nmnat1, Nmnat2, Nmral1, Nmt1,
Nmu, Nnat, Nod1, Nod2, Arc, Nol9, Nos1, Nos1ap, Nos2, Notch1, Noxo1, Npas2, Npas3, Npb, Npc1l1, Npr2, Npvf, Nr1h3, Nr4a1, Nrg3, Nrip2, Nrp1, Nsl1, Nsmaf, Nsmce2,
Nsun3, Nsun6, Nsun7, Nt5c1a, Ntng1, Ntng2, Ntrk1, Ntrk2, Ntsr2, Nuak2, Nubp1, Nucks1, Nudcd2, Nudt14, Nudt15, Nudt2, Nudt9, Nuf2, Numbl, Nup188, Nup210, Nup210l, Nup214, Nup54, Nutf2,
Nxn, Nyx, Obsl1, Oca2, Ociad1, Odf4, Ogfod2, Ogt, Olfm1, Olfm3, Onecut3, Opcml, Opn4, Oprm1, Orai2, Orm1, Os9, Osbpl11, Osbpl2, Osbpl3, Ostm1, Otog, Otub1, Otud4, Otud7a,
Ovca2, P2rx6, P2ry14, P2ry6, P4ha1, Pa2g4, Pacsin1, Pacsin2, Pafah2, Pak1ip1, Pak4, Palb2, Palld, Pam, Paox, Papss1, Pard3b, Pard6g, Park7, Parp11, Parp8, Parva, Pawr, Pax7, Pbx4,
Pcbp3, Pcbp4, Pcdh12, Pcdh15, Pcdhga1, Pcdhga10, Pcdhga11, Pcdhga12, Pcdhga2, Pcdhga3, Pcdhga4, Pcdhga5, Pcdhga6, Pcdhga7, Pcdhga8, Pcdhga9, Pcdhgb1, Pcdhgb2, Pcdhgb4, Pcdhgb5, Pcdhgb6, Pcdhgb7, Pcdhgc3, Pcdhgc4, Pcdhgc5,
Pcgf2, Pcgf3, Pcgf5, Pclo, Pcnt, Pcsk6, Pcyt2, Pdcd11, Pdcd6ip, Pdcl, Pde2a, Pde3a, Pde6d, Pde6g, Pde7a, Pde7b, Pde8a, Pdgfa, Pdgfb, Pdgfc, Pdia6, Pdk4, Pdlim1, Pdlim5, Pdrg1,
Pds5a, Pdss2, Pdzd2, Pebp4, Pepd, Per1, Perp, Pex14, Pex3, Pex6, Pfas, Pfdn4, Pfdn5, Pfkfb4, Pgam2, Pgk1, Pgm2l1, Pgpep1, Pgs1, Phc2, Phf2, Phf20, Phf5a, Phlda3, Phldb1,
Phldb2, Phtf1, Phyhd1, Pi4k2b, Pias1, Pigh, Pigq, Pigv, Pigz, Pik3r3, Pim3, Pip4k2b, Pip5k1c, Pir, Pitpnm2, Pitpnm3, Piwil4, Pkd2l1, Pkp1, Pkp4, Pla2g4a, Pla2g4b, Pla2r1, Plaur, Plcb4,
Plcd3, Plcg1, Plch1, Pld1, Pld3, Pld5, Plek2, Plekha6, Plekhg3, Plekhg6, Plekhm1, Plekho2, Plin3, Plk2, Plk3, Plod2, Pls3, Pltp, Plxdc2, Plxna1, Plxnb2, Pmaip1, Pmepa1, Pml, Pmm1,
Pnkd, Pnpla6, Podn, Pole2, Pole3, Polg, Polr1b, Rbp7, Polr2l, Polr3b, Pom121, Pomt2, Popdc1, Popdc2, Ppard, Ppcdc, Ppdpf, Ppef2, Ppfia4, Pphln1, Ppia, Ppil3, Ppm1a, Ppm1d, Ppm1f,
Ppm1h, Ppm1l, Ppp1cc, Ppp1r12a, Ppp1r13l, Ppp1r14a, Ppp1r8, Ppp2r2b, Ppp2r2c, Ppp2r3a, Ppp2r5c, Ppp2r5d, Ppp3ca, Ppp3r1, Ppp4r2, Ppp5c, Ppy, Prcp, Prdm5, Prdx2, Preb, Prelid2, Prepl, Mbp, Prickle2,
Prkag2, Prkar1a, Prkar2b, Prkca, Prkcb, Prkcd, Prkce, Prkch, Pkd1, Prkd2, Prkg1, Prkrip1, Prmt1, Prnp, Prodh2, Pros1, Prox1, Prox2, Prpf18, Prpf6, Prpf8, Prps2, Prr5, Prr7, Prrg4,
Prrt2, Prrt3, Prss2, Prss23, Prss36, Prss38, Prx, Psapl1, Psd2, Psd3, Psmb3, Psmb7, Psmc3, Psmg3, Psrc1, Pstk, Ptbp1, Ptbp2, Pten, Pter, Ptges, Pgf, Ptk2, Ptk2b, Ptk6,
Ptk7, Ptma, Ptp4a1, Ptp4a2, Ptp4a3, Ptpn1, Ptpn14, Ptpn21, Ptpn22, Ptpn23, Ptpn7, Ptprd, Ptpre, Ptprf, Ptprg, Ptprj, Ptprm, Ptprn, Ptprn2, Ptprr, Pum2, Pus10, Pvalb, Pwwp2a, Pxdn,
Pxk, Pxn, Tns1, Pyy, Qpctl, Qrfp, Qser1, Qsox2, R3hdml, Rab11fip4, Rab15, Rab21, Rab23, Rab2b, Rab31, Rab37, Rab40c, Rab44, Rab4a, Rabgap1l, Rabgef1, Rac3, Rad18, Rad50, Ralgapa2,
Ralgds, Ralgps1, Ramp2, Ranbp10, Ranbp17, Ranbp3, Rap1gap2, Rap2a, Rap2b, Rapgef1, Rapgef6, Rara, Rarres1, Rasa2, Rasa3, Rasa4, Rasal2, Rasd2, Rasgrp3, Rb1, Rbck1, Rbks, Rbl2, Rbm17, Rbm43,
Rbm47, Rbms1, Rbms3, Rbpms, Rcan1, Rcbtb2, Rchy1, Rdh16, Rdh8, Reep1, Rere, Ret, Rev1, Rexo4, Rfc2, Rftn1, Rftn2, Rfx1, Rfx7, Rgl2, Rgma, Rgs12, Rgs3, Rhbdf2, Rhoa,
Rhod, Rhof, Rims1, Rin1, Rin2, Ring1, Rinl, Ripply3, Rln3, Rnase13, Rnase4, Rnasek, Rnd3, Rnf10, Rnf125, Rnf145, Rnf150, Rnf157, Rnf169, Rnf181, Rnf185, Rnf216, Rnf220, Rnf4, Sag,
Rnft1, Rngtt, Rnpc3, Rnpepl1, Robo1, Robo3, Robo4, Ror1, Ror2, Rora, Rp9, Rpgrip1, Rpl18, Rpl27, Rpl31, Rpl41, Rplp2, Rpp14, Rprm, Rps19, Rps27l, Rps6ka1, Rps6ka2, Rps6ka5, Rps6kb1, Rps7, Rptor,
Rras2, Rrbp1, Rrm1, Rrm2, Rrp15, Rsbn1, Rspo3, Rsu1, Rtel1, Rtkn, Rtn4r, Runx1, Rwdd3, Rxra, Rxrb, S100a4, S100a5, S100a6, Cabp1, S1pr3, Saal1, Sac3d1, Sack1d, Sack1e, Sacs,
Samd5, Samd8, Samsn1, Sap30bp, Sardh, Sash1, Scand1, Scap, Scarb2, Scel, Scfd2, Scgb1c1, Schip1, Scmh1, Scml4, Scn2b, Scn3a, Scn3b, Scn4b, Scrg1, Scrn2, Scrt2, Sctr, Scube1, Scube3,
Scx, Sdad1, Sdc1, Sdcbp, Sdsl, Sec14l1, Sec14l5, Sec22c, Sec23a, Sema3c, Sema5a, Sema6a, Senp7, Sephs2, Serac1, Serbp1, Sergef, Serinc5, Serpine2, Serpinf1, Sertad1, Sesn1, Sesn2, Setbp1, Setd2,
Setd4, Setd5, Setd7, Aig1, Sf3a3, Sfi1, Sfmbt1, Sgca, Sgcb, Sgcd, Sgsm2, Sh2b1, Sh2b3, Sh3bgr, Sh3bgrl2, Sh3bgrl3, Sh3bp4, Sh3gl3, Sh3glb2, Sh3kbp1, Sh3rf3, Shc3, Shisa4, Shroom4, Sik3,
Sin3a, Sipa1l3, Siral2, Sirt3, Sirt7, Sit1, Siva1, Six5, Slc12a4, Slc12a7, Slc12a8, Slc13a3, Slc14a2, Dda1, Slc19a2, Slc1a3, Slc1a7, Slc20a2, Slc22a16, Slc23a2, Slc23a3, Slc24a3, Slc25a10, Slc25a17, Slc25a18, Slc25a22,
Slc25a3, Slc25a36, Slc25a45, Slc27a3, Slc28a1, Slc2a1, Slc2a9, Slc33a1, Slc34a3, Slc35b2, Slc35e4, Slc37a3, Slc38a6, Slc38a9, Slc39a13, Slc39a4, Slc39a6, Slc39a7, Slc3a1, Slc41a2, Slc43a2, Slc43a3, Slc45a1, Slc4a11, Slc4a8,
Slc5a11, Slc5a6, Slc6a6, Slc6a8, Slc7a14, Slc7a1, Slc7a4, Slc8a1, Slc8a3, Slc9a1, Slco3a1, Slfnl1, Slit1, Slit3, Slmap, Smarca2, Smarca4, Smarcd3, Smc3, Smg6, Smg7, Smoc1, Smoc2, Smox, Smpd4,
Smtn, Smurf1, Smyd3, Smyd4, Snap23, Snap47, Snapc2, Sncg, Snd1, Snrk, Snrpd2, Snta1, Sntb1, Sntg2, Snupn, Snx11, Snx15, Snx18, Snx20, Snx30, Snx32, Snx4, Snx9, Socs3, Sohlh2,
Sorbs1, Sorcs2, Sorcs3, Sorl1, Sox30, Sox5, Sox6, Sp1, Sp6, Sp7, Spaca4, Spag9, Spata16, Spata18, Spc25, Spesp1, Sphk2, Spin1, Spink6, Spint2, Spocd1, Spock1, Spop, Spred1, Spryd4,
Spsb1, Spty2d1, Src, Srd5a1, Add1, Srebf2, Srgap1, Srgap2, Srgap3, Srms, Srp68, Srr, Ssbp2, Ssbp3, Ssh2, Sspn, Ssr2, Ssu72, St13, St14, St3gal2, St3gal3, St6galnac3, St6galnac6, Stam,
Stard13, Stat3, Stim1, Stim2, Stk11, Stk3, Stk32b, Stk35, Stoml1, Stox2, Stra6, Stx11, Stx12, Stx16, Stx18, Stx7, Sulf2, Supt3, Svop, Syf2, Syn3, Syne1, Syne2, Syngr1, Syngr3,
Synj2, Synpo, Syt12, Syt13, Syt2, Sytl1, Sytl2, Tac4, Tacc2, Tada2a, Taf10, Taf6, Taf9b, Taldo1, Tanc1, Taok3, Tarbp1, Tas1r1, Tatdn3, Tax1bp1, Tbc1d16, Tbc1d2, Tbc1d8, Tbca, Tbcd,
Tbl3, Tbxa2r, Tcf12, Tcf7l1, Tcf7l2, Tcirg1, Tcn2, Tdrd5, Tead1, Tef, Tek, Tekt2, Polk, Tet1, Tex15, Tex2, Tex261, Tfdp1, Tgfb2, Tgfbr1, Tgfbr2, Tgfbr3, Tgif1, Thap1, Thap11,
Thap2, Thap6, Thbs1, Thbs4, Thoc6, Thra, Thrb, Tiam1, Timm44, Timp3, Tipin, Tjap1, Tjp2, Tle1, Tll2, Tlr5, Tmbim4, Tmbim6, Tmc1, Tmc6, Tmc7, Tmc8, Tmcc3, Tmed4, Tmem11,
Tmem120b, Tmem131, Tmem132c, Tmem143, Tmem167b, Tmem168, Tmem17, Tmem184a, Tmem19, Tmem192, Tmem196, Tmem198, Tmem212, Tmem214, Tmem222, Tmem38a, Tmem43, Tmem44, Tmem45b, Tmem53, Tmem59l, Tmem63b, Tmprss11e, Tmtc3, Tmub2,
Tnc, Tnfaip8, Tnfrsf10b, Tnfrsf12a, Tnfrsf18, Tnfsf11, Tnfsf8, Tnik, Tnks2, Tnpo1, Tnpo2, Tnpo3, Tnrc18, Tnrc6b, Tnrc6c, Tns3, Tob2, Tom1l2, Tomm20, Top2b, Top3b, Topors, Tox2, Tpd52, Tpp1,
Tpst1, Tpst2, Traf3, Traf4, Trafd1, Traip, Trak1, Trappc10, Trappc9, Trdmt1, Trerf1, Triap1, Trib3, Trim11, Trim17, Trim32, Trim41, Trim44, Trim47, Trim63, Trim7, Trio, Trip12, Trip4, Trmt112,
Trmt5, Trpm1, Trpm2, Trpv3, Trub1, Tsc2, Tsen54, Tsfm, Tshr, Tshz1, Tshz2, Tsku, Tsnax, Tsnaxip1, Tspan4, Tspan9, Tsr1, Ttbk1, Ttc12, Ttc17, Ttc19, Ttc28, Ttc3, Ttc38, Ttc39a,
Ttc4, Ttc7b, Ttc9, Ttf1, Ttll10, Ttll5, Ttll9, Ttyh2, Tuba8, Tubb6, Tubd1, Tube1, Tubgcp2, Tufm, Tulp4, Tusc2, Tut1, Twist2, Twsg1, Txlnb, Txndc2, Txnip, Txnl1, Txnl4a, Txnrd1,
Txnrd2, Uba2, Ubac1, Ubc, Ube2d3, Ube2e2, Ube2j2, Ube2r2, Ube2v2, Ube3b, Ube4b, Ubl4b, Ubtd1, Ubtd2, Ubxn11, Ubxn6, Uck2, Ucp3, Uggt1, Ugt1a10, Ugt1a9, Uhmk1, Ulk1, Ulk4, Unc13c,
Unc13d, Unc45b, Unc5b, Unc79, Unk, Urb1, Use1, Usp10, Usp2, Usp24, Usp28, Usp29, Usp30, Usp32, Usp39, Ust, Utp20, Uvrag, Vac14, Vamp2, Vamp4, Vangl1, Vapb, Vasn, Vat1,
Vav3, Vcam1, Vegfa, Vgll3, Vgll4, Vipr1, Vkorc1, Vkorc1l1, Vmac, Vopp1, Vpreb1a, Vps13c, Vps13d, Vps25, Vps36, Vps41, Vps53, Vsnl1, Vti1a, Vwa5b2, Vwce, Wbp11, Wdfy2, Wdfy4, Wdr18,
Wdr25, Wdr35, Wdr36, Wdr38, Wdr41, Wdr43, Wdr46, Wdr54, Wdtc1, Whrn, Wnk4, Wnt4, Wnt5a, Wnt7b, Wnt8a, Wnt9a, Wrap53, Wscd2, Wtip, Wwc1, Wwox, Xab2, Xaf1, Xirp1, Xkr9,
Xpo7, Xrcc3, Xtbd1, Ykt6, Ylpm1, Yme1l1, Ywhag, Zbtb20, Zbtb42, Zbtb46, Zbtb7b, Zbtb8b, Zc3h10, Zc3h11a, Zc3h12a, Zc3h18, Zc3h4, Zcchc24, Zfand3, Zfat, Zfhx3, Zfp28, Zfp36l1, Zfp64, Zfyve21,
Zfyve28, Zmat3, Zmat5, Zmiz1, Zmynd11, Zmynd8, Zrsr2, Zswim4, Zswim6, Zswim7, Zxdc
